aorta development
Homo sapiens, Harmonizome dataset GO Biological Process Annotations 2025

The progression of the aorta over time, from its initial formation to the mature structure. An aorta is an artery that carries blood from the heart to other parts of the body. (Gene Ontology, GO_0035904)

Link: http://amigo.geneontology.org/amigo/term/GO:0035904
Set type: biological process
Association: gene-biological process associations from curated gene annotations
Measurement: association by literature curation

Genes (16):
- PDGFRB (platelet derived growth factor receptor beta)
- TGFBR2 (transforming growth factor beta receptor 2)
- ROBO2 (roundabout guidance receptor 2)
- APLNR (apelin receptor)
- ADAMTS9 (ADAM metallopeptidase with thrombospondin type 1 motif 9)
- JAG1 (jagged canonical Notch ligand 1)
- EFEMP2 (EGF-like fibulin extracellular matrix protein 2)
- C1D (C1D nuclear receptor corepressor)
- PDE2A (phosphodiesterase 2A)
- PRKD2 (protein kinase D2)
- TFAP2B (transcription factor AP-2 beta)
- FOXH1 (forkhead box H1)
- ROBO1 (roundabout guidance receptor 1)
- TBX2 (T-box transcription factor 2)
- HECTD1 (HECT domain E3 ubiquitin protein ligase 1)
- TBX1 (T-box transcription factor 1)
